microRNA set: GO0016361 activin receptor activity type i
Species: Homo sapiens
Database: miEAA, miRWalk GO mature

microRNAs (23):
- hsa-miR-412-3p
- hsa-miR-26b-5p
- hsa-miR-376a-3p
- hsa-miR-122-5p
- hsa-miR-19b-3p
- hsa-miR-147a
- hsa-let-7a-5p
- hsa-miR-210-3p
- hsa-miR-182-5p
- hsa-miR-24-3p
- hsa-miR-22-3p
- hsa-miR-130b-3p
- hsa-miR-15a-5p
- hsa-miR-376c-3p
- hsa-miR-376b-3p
- hsa-miR-148a-3p
- hsa-let-7c-5p
- hsa-miR-335-5p
- hsa-miR-197-3p
- hsa-miR-130a-3p
- hsa-miR-7-5p
- hsa-miR-376a-5p
- hsa-miR-186-5p
